# normal Rab geranylgeranyltransferase activity

Organism: Schizosaccharomyces pombe
Source: PomBase single-locus phenotype annotations

A molecular function phenotype in which the observed rate of Rab geranylgeranyltransferase activity is normal (i.e. indistinguishable from wild type).

Genes whose perturbation gives this phenotype (1):
- cwg2 (geranylgeranyltransferase type 1 beta subunit Cwg2): cwg2-1 (amino_acid_mutation, Not assayed or wild type, Enzyme assay data) PMID:8262067

Identifier: FYPO:0004643
Parent terms: is a normal catalytic activity
